hsa-miR-4471
Homo sapiens, Harmonizome dataset TargetScan Predicted Conserved microRNA Targets

Link: http://www.targetscan.org/cgi-bin/targetscan/vert_70/targetscan.cgi?mirg=hsa-miR-4471
Set type: microRNA
Association: target gene-microRNA associations predicted using conserved miRNA seed sequences
Measurement: association by computational motif search

Genes (145):
AFF4, INTS10, PMM1, CAPS, HSD17B8, CNGB3, MAFB, HACD2, HACD4, ZFAND5, PCP4L1, ETV5, MYPN, ASB4, SELENOT, ATXN7L3B, EFNB3, MAP1A, ALG2, DCAF17, TACC2, CHST7, ATOSB, ZFAND3, CBL,
SMARCD1, TNFSF12, GJA5, ZMAT2, KLF13, POU3F1, BDNF, PTGIR, CD44, TESMIN, FBXO32, PPP1R10, PPP1R15B, ACIN1, XPR1, ZBTB18, POU2F3, TRPS1, PRKD1, SMYD4, LIN52, LINC03122, FBXO45, RAB5B, MCMBP,
UBALD2, FZD5, STK40, SRSF7, DPYSL3, KRT76, MRC2, DMWD, SPIN1, TSPAN11, CDK19, PIP4K2B, FUS, SAMD12, TAOK1, PAFAH1B1, WNK1, POU2AF1, GABRE, DNAAF9, THRA, VPS26C, GRIN2B, TBC1D22B, HMGB1,
NSG2, GAS2L1, ANK2, TADA2B, RAB3B, EDN3, RPP14, N4BP2L2, ERCC6L2, MTOR, LARP4, GDNF, ZFP36L1, USP13, RELL1, IRF1, ATXN1L, CNBP, GTPBP2, GALNT2, SLC16A2, FOXO4, CLCN5, SLC24A2, GRIK3,
ZBTB34, MYCBP, ODAD3, LHFPL3, ZFYVE1, GAB3, RNF4, NEURL1B, DIP2B, CREBZF, MAML1, POU6F1, UCHL5, ARHGEF37, TNRC6A, ADGRL1, COXFA4L2, HNRNPUL1, PDYN, SDK2, SOX13, IER5, C14orf119, GPR26, IRAK3,
NFAT5, TRIM13, MED29, LSM8, PLCXD3, PPM1E, IP6K1, INO80D, TIA1, BMP8A, ST7L, SYNCRIP, FZD4, CYB561D1, MGAT4A, CBX5, KCNN3, CUX1, KIF3B, NFASC
